# Udp-n-acetylglucosamine biosynthesis (UDPGLAB)

Organism: Drosophila melanogaster
Source: FlyBase metabolic pathways

Members (9):
Hex-A, mmy, Gfat2, Gnpnat, Hex-C, Pgi, Nagk, Gfat1, nst

Identifier: FBgg0002050
Parent terms: subgroup of Nucleotide-sugar biosynthesis (NTSUB)
